negative regulation of fibroblast migration
Canis lupus familiaris, Gene Ontology annotations

Any process that decreases the rate, frequency or extent of fibroblast cell migration. Fibroblast cell migration is accomplished by extension and retraction of a pseudopodium.

Identifier: GO:0010764
Synonyms: negative regulation of fibroblast cell migration
Parent terms: is a regulation of fibroblast migration; is a negative regulation of cell migration
Regulates: negatively regulates fibroblast migration
Aspect: biological process
Evidence codes: IBA biological aspect of ancestor; IEA electronic annotation

Genes annotated directly (1):
- MACIR (macrophage immunometabolism regulator): involved in, IBA; IEA
